# Nystagmus-induced Head Nodding

Organism: Homo sapiens
Source: Enrichr library GeDiPNet 2023
Set type: genes associated with a disease
Resource: http://gedipnet.bicnirrh.res.in/

Genes (9):
BAZ1B, CLIP2, ELN, GPR143, GTF2I, GTF2IRD1, LIMK1, RFC2, TBL2
